cystic fibrosis
Homo sapiens, Harmonizome dataset GAD Gene-Disease Associations

An autosomal recessive disease that is characterized by the buildup of thick, sticky mucus that can damage many organs. (Human Disease Ontology, DOID_1485)

Set type: disease
Association: gene-disease associations curated from genetic association studies
Measurement: genetic association by data aggregation from genome-wide association and other genetic association studies

Genes (46):
ABCB1 ACE ADIPOR2 ADRB2 AGTR2 AHRR CD14 CFTR CXCL6 CXCL8 DEFB103A DEFB104A EDN1 EDN2 EDN3 EDNRB GSTM1 GSTM3 GSTP1 GSTT1 HFE IL1A IL1B IL1R1 IL1RN
NOS1 NOS2 NOS3 NR4A2 PF4V1 PTGS1 PTGS2 RASSF6 SCNN1A SCNN1B SCNN1G SERPINA1 SFTPD SLC4A4 SLC8A3 TAP1 TAP2 TF TGFB1 TLR5 TNFRSF1A
